microRNA set: AMDHD1
Species: Homo sapiens
Database: miEAA, miRTarBase mature

microRNAs (2):
hsa-miR-1-3p, hsa-miR-335-5p
